mitotic cell cycle phase transition (GO:0044772)
Drosophila melanogaster, FlyEnrichr library GO Biological Process 2018

Set type: genes annotated to a Gene Ontology biological process

Genes (30):
cana Cdk1 Cdk2 Cdk8 CG14891 CG15056 CG5003 CG5921 CG8188 cv-c CycB CycE E2f1 E2f2 Egfr Myt1 PpV Ras85D Rca1 Rheb shtd Skp2 Slik spi stg
sub twe tws vih wts
